microRNA set: NONHSAG006097
Species: Homo sapiens
Database: miEAA, NPInter mature

microRNAs (4):
hsa-miR-338-3p, hsa-miR-199b-5p, hsa-miR-199a-5p, hsa-miR-185-3p
